Organism: Rattus norvegicus
Source: Gene Ontology annotations
Aspect: molecular function
Evidence codes: ISO sequence orthology; ISS sequence or structural similarity

Genes annotated directly (1):
- Erbb2 (erb-b2 receptor tyrosine kinase 2): enables, ISS; ISO

GO term: RNA polymerase I core binding
Binding to a RNA polymerase I core enzyme, a multisubunit eukaryotic nuclear RNA polymerase typically composed of seventeen subunits.
Identifier: GO:0001042
Parent terms: is a RNA polymerase core enzyme binding
